Organism: Homo sapiens
Source: miEAA, GO Annotations indirect mature

microRNAs (231):
hsa-let-7a-5p, hsa-let-7b-5p, hsa-let-7c-5p, hsa-miR-100-3p, hsa-miR-103a-3p, hsa-miR-107, hsa-miR-1180-3p, hsa-miR-1202, hsa-miR-1224-5p, hsa-miR-124-3p, hsa-miR-1246, hsa-miR-125b-5p, hsa-miR-126-3p, hsa-miR-1275, hsa-miR-128-3p, hsa-miR-1296-3p, hsa-miR-130b-3p, hsa-miR-132-3p, hsa-miR-133b, hsa-miR-138-5p, hsa-miR-142-5p, hsa-miR-146a-3p, hsa-miR-1538, hsa-miR-155-3p, hsa-miR-155-5p,
hsa-miR-15a-5p, hsa-miR-15b-5p, hsa-miR-16-5p, hsa-miR-17-5p, hsa-miR-181a-5p, hsa-miR-181b-5p, hsa-miR-181c-5p, hsa-miR-181d-5p, hsa-miR-1910-3p, hsa-miR-1911-3p, hsa-miR-192-5p, hsa-miR-193a-3p, hsa-miR-193b-3p, hsa-miR-194-3p, hsa-miR-195-5p, hsa-miR-196b-3p, hsa-miR-198, hsa-miR-199a-5p, hsa-miR-199b-5p, hsa-miR-19b-3p, hsa-miR-200c-3p, hsa-miR-204-5p, hsa-miR-21-5p, hsa-miR-215-5p, hsa-miR-216a-5p,
hsa-miR-217-5p, hsa-miR-22-3p, hsa-miR-221-3p, hsa-miR-23a-3p, hsa-miR-23b-3p, hsa-miR-2467-5p, hsa-miR-2682-5p, hsa-miR-26b-5p, hsa-miR-27b-3p, hsa-miR-29c-3p, hsa-miR-301a-5p, hsa-miR-301b-5p, hsa-miR-3065-5p, hsa-miR-30a-5p, hsa-miR-30b-5p, hsa-miR-30c-5p, hsa-miR-30d-5p, hsa-miR-30e-5p, hsa-miR-31-5p, hsa-miR-3125, hsa-miR-3144-3p, hsa-miR-3148, hsa-miR-3157-5p, hsa-miR-3188, hsa-miR-3190-5p,
hsa-miR-323b-3p, hsa-miR-324-3p, hsa-miR-328-3p, hsa-miR-331-3p, hsa-miR-34a-3p, hsa-miR-34a-5p, hsa-miR-34b-5p, hsa-miR-34c-5p, hsa-miR-3616-3p, hsa-miR-3667-3p, hsa-miR-3689d, hsa-miR-3714, hsa-miR-373-3p, hsa-miR-3908, hsa-miR-3910, hsa-miR-3915, hsa-miR-3916, hsa-miR-3918, hsa-miR-3921, hsa-miR-3926, hsa-miR-3928-3p, hsa-miR-3929, hsa-miR-3942-5p, hsa-miR-3972, hsa-miR-3973,
hsa-miR-3975, hsa-miR-3978, hsa-miR-421, hsa-miR-424-5p, hsa-miR-425-5p, hsa-miR-4253, hsa-miR-4287, hsa-miR-4304, hsa-miR-4423-3p, hsa-miR-4436b-3p, hsa-miR-4447, hsa-miR-4472, hsa-miR-4474-5p, hsa-miR-4478, hsa-miR-449a, hsa-miR-449b-5p, hsa-miR-449c-5p, hsa-miR-4519, hsa-miR-451b, hsa-miR-4525, hsa-miR-4632-5p, hsa-miR-4634, hsa-miR-4649-3p, hsa-miR-4653-5p, hsa-miR-4665-5p,
hsa-miR-4666b, hsa-miR-4668-5p, hsa-miR-4669, hsa-miR-4685-3p, hsa-miR-4685-5p, hsa-miR-4689, hsa-miR-4691-3p, hsa-miR-4691-5p, hsa-miR-4699-5p, hsa-miR-4703-5p, hsa-miR-4716-3p, hsa-miR-4722-5p, hsa-miR-4723-5p, hsa-miR-4745-3p, hsa-miR-4755-3p, hsa-miR-4764-5p, hsa-miR-4766-3p, hsa-miR-4779, hsa-miR-4780, hsa-miR-4783-3p, hsa-miR-4786-5p, hsa-miR-4802-3p, hsa-miR-484, hsa-miR-485-5p, hsa-miR-486-3p,
hsa-miR-497-5p, hsa-miR-4999-3p, hsa-miR-5006-5p, hsa-miR-5008-5p, hsa-miR-5010-5p, hsa-miR-505-3p, hsa-miR-506-3p, hsa-miR-511-3p, hsa-miR-512-5p, hsa-miR-520c-3p, hsa-miR-520g-3p, hsa-miR-520h, hsa-miR-543, hsa-miR-548at-5p, hsa-miR-548c-3p, hsa-miR-548e-5p, hsa-miR-548s, hsa-miR-5583-3p, hsa-miR-5680, hsa-miR-5698, hsa-miR-578, hsa-miR-6079, hsa-miR-6089, hsa-miR-615-3p, hsa-miR-623,
hsa-miR-625-5p, hsa-miR-642a-3p, hsa-miR-642b-3p, hsa-miR-6507-3p, hsa-miR-6511a-5p, hsa-miR-671-5p, hsa-miR-6730-3p, hsa-miR-6730-5p, hsa-miR-6734-3p, hsa-miR-6735-5p, hsa-miR-6749-3p, hsa-miR-6753-5p, hsa-miR-6756-3p, hsa-miR-676-5p, hsa-miR-6771-3p, hsa-miR-6780b-3p, hsa-miR-6783-5p, hsa-miR-6792-3p, hsa-miR-6794-5p, hsa-miR-6798-5p, hsa-miR-6799-5p, hsa-miR-6805-5p, hsa-miR-6808-5p, hsa-miR-6817-3p, hsa-miR-6825-5p,
hsa-miR-6828-5p, hsa-miR-6837-5p, hsa-miR-6838-5p, hsa-miR-6849-3p, hsa-miR-6851-5p, hsa-miR-6858-5p, hsa-miR-6859-5p, hsa-miR-6870-5p, hsa-miR-6873-3p, hsa-miR-6879-5p, hsa-miR-6884-5p, hsa-miR-6893-5p, hsa-miR-7-1-3p, hsa-miR-7-2-3p, hsa-miR-7-5p, hsa-miR-7110-3p, hsa-miR-7111-5p, hsa-miR-7113-5p, hsa-miR-7159-5p, hsa-miR-7160-3p, hsa-miR-7162-3p, hsa-miR-7843-5p, hsa-miR-8076, hsa-miR-8485, hsa-miR-874-5p,
hsa-miR-877-3p, hsa-miR-9-5p, hsa-miR-92a-3p, hsa-miR-93-5p, hsa-miR-940, hsa-miR-98-5p

microRNA set: chromatin silencing complex (GO:0005677)
